Gene list: parvocellular part of the r9LRt
Species: Mus musculus
Database: Enrichr library Allen Brain Atlas
Set type: genes expressed above or below the brain average in a brain structure
Resource: http://www.brain-map.org/

Up-regulated or higher (301):
Aanat, Aass, Abcb4, Abcc6, Abhd15, Abtb2, Accs, Acrbp, Adcy7, Alg6, Alg9, Ankrd44, Ano9, Apoa5, Arhgef37, Aspg, Atp10a, Awat1, Barhl1, Bmx, Bnipl, Bpifa1, Btc, Btg4, C1ORF234,
C1ORF74, C21ORF62, C21ORF91, C2cd4a, C8ORF74, Cast, Catsper3, Cav1, Cavin2, Ccdc13, Ccdc34, Ccna1, Ccne2, Ccs, Ceacam20, Cenpk, Cftr, Chpt1, Cideb, Cldn22, Cldn7, Clec1a, Clec4n, Cln8, Cnih3,
Ccr4, Cntln, Col5a2, Copb2, Cpa1, Cr1l, Crx, Crygs, Cspg4, Cpn1, Cyp1b1, Dcst1, Dhrs9, Dkk4, Dnai2, Dnai7, Dnlz, Dnmt3a, Dock8, Dpt, Dpys, Dpysl4, Efcab7, Efhd1, Elof1,
Enox2, Epgn, Ephx3, Eps8l3, Fam162b, Fam178b, Fanca, Fars2, Fcgr2b, Foxd4, Frem2, Fxyd3, Gba1, Gbe1, Gdap2, Gfap, Gfi1, Gin1, Gjd2, Gp9, Gpha2, Gpn3, Gpr108, Gpr174, Gpr179,
Gpx7, Grap2, Grin3b, H3c8, Hax1, Herc6, Hnf4a, Hnf4g, Hormad1, Hoxc4, Hoxd13, Hrh1, Hscb, Htr6, Hus1, Ikzf1, Il1rl2, Immp2l, Insl6, Ints9, Itgb1bp2, Itln1, Kank1, Kcna10, Kcna7,
Kcnj8, Kctd19, Klf1, Klrg2, Kremen2, Krt28, Lmo2, Lrrc42, Lrtm1, Lsm2, Lsm6, Lsp1, Ly75, Mageb16, Marchf1, Mcc, Mefv, Mfap5, Mia2, Mis18bp1, Mmp19, MMP23B, Mmp3, Morn3, Ms4a1,
Mybpc2, Myo1f, Myot, Nrf1, Nfe2l2, Nit1, Nlrp5, Nod2, Nrg4, Nudcd2, Nufip1, Oas3, Ocm, Odf2l, Or11h6, Or13g1, OR2T8, Or4c3, Or4d6, Or4m1, Or52l1, Pak2, Pals1, Papln, Parp10,
Parp16, Pcsk4, Pde6c, Pebp4, Pex7, Ggt1, Pigx, Pkd1l1, Pkd1l3, Pms1, Popdc2, Pou4f3, Prkab1, Prlhr, Prps1l1, Prss42, Prss45, Pspn, Ptger3, Ptpn18, Pts, Pygl, Qrich2, Rbbp8, Rbm11,
Rbmx2, Rcc1l, Reep6, Relb, REN, Rhbg, Rnf213, Rpap1, Rpia, Rpp14, Rps6ka6, Rps6kl1, Rubcnl, Rwdd4a, S100a8, Samd11, Sass6, Saxo1, Sema4a, Sema5b, Setbp1, Sgcg, Shh, Shq1, Shroom1,
Sit1, Slc14a2, Slc22a15, Slc25a24, Slc38a12, Slc38a4, Slc39a6, Slc6a14, Smyd4, Snai3, Snx11, Snx8, Sox6, Spaca4, Spast, Spns3, Srms, St8sia4, Strc, Sycn, Taf1d, Tap1, TAS2R1, Tbc1d21, Tbc1d23,
Tbpl2, Tbx15, Tek, Tex101, Tex12, Tgm5, Thada, Tigd4, Timp1, Tinag, Tktl1, Tlr2, Tlr7, Tmco5a, Tmem140, Tmem160, Tmem167, Tmem171, Tnni3, Top2a, Tram2, Trim68, Triobp, Tssk2, Ttc29,
Ttc38, Txnrd3, Ube2q2, Unc119, Unc45b, Usp50, Utf1, Vangl2, Vps13c, Vsnl1, Vwf, Wdpcp, Wdr72, Wfdc2, Wnt10b, Wwtr1, Zbp1, Zbtb6, Zdhhc4, Zfp30, Zfp341, Zfp661, Zfp69, ZNF275, ZNF362,
ZNF559-ZNF177

Down-regulated or lower (300):
A3galt2 Aatf Acad10 Acsbg1 Actb Adam23 Adnp2 Agpat5 Ahctf1 Ak1 Akap8l Akt1 Anapc13 Anapc4 Anxa6 Ap3m1 Aplp2 Arfgap2 Arhgef6 Arid4a Arih2 Arl2bp Dok1 Atf4 Atp1b1
Atp1b2 Atp5mk Atp5pd Atp6ap1 Atp6v1e2 Azi2 Banf1 Banf2 Bbc3 Bcl6 Bclaf1 Bgn Brf1 C19ORF60 C5ORF51 C6ORF201 Cabin1 Calr Canx Capns1 Capza1 Cavin3 Ccn5 Cd248 Cd9
Chd3 Cirsr Clic1 Clnk Cnot9 Commd7 Cox6b1 Csnk2a1 Cst3 Ctbp1 Cul1 Cul4a Cyp11a1 Daam1 Dcaf13 Disp2 Dmtf1 Dnaaf11 Dner Dnmt1 Dop1a Dpp4 Dtnb Dus3l Dusp10
Dusp26 Eef1a1 Efnb1 Egfl8 Eid1 Eif2b1 Eif3c Eif3i Eif4a1 Eif4g1 Elovl4 Emp2 Ep400 Epha10 Eprs1 Extl2 Faim2 Fbxo21 Fcsk Fgf14 Fkbp4 Flywch1 Gabra1 Gabra3 Gars1
Gjb2 Glt6d1 H2ac25 Has2 Herc3 Hip1 Hnrnph1 Hnrnpl Hs2st1 Hsp90b1 Hspa9 Hsph1 Ier3ip1 Ifnar1 Imp3 Il1rn Ilf3 Ina Itgb7 Itpripl2 KIAA0100 KIAA1045 Kidins220 Kif22 Klhdc3
Lamb1 Lin7c Loxl3 Lrp1 Lrpap1 Lrrc4b Ly6e Macroh2a2 Maff Map1lc3b Map2k7 Map3k9 Mapk8ip1 Mapk8ip2 Marchf7 Mast3 Mat2b Mdga1 Mdh1 Med28 Meis3 Metap2 Mfsd2a Mllt1 Mllt3
Mrpl2 Mrpl27 Mrpl43 Mrps21 Mrto4 Mthfr Mus81 Myd88 MZT2A N4bp3 Nap1l2 Nap1l5 Ncam2 Ncaph2 Ncdn Ncln Ndfip1 Ndufa5 Ndufb9 Ndufs3 Nell2 Nfkb1 Nherf2 Nob1 Nop2
Notch4 Noxa1 Nphp3 Nphs2 Nt5dc2 Ntan1 Nup210 Oaf Olig1 Olig2 Ormdl3 Osbpl2 P3h4 P4hb P4htm Pabir1 Pacsin1 Pafah1b1 Pcnx1 Pdia6 Pdss1 Pex16 Pik3r2 Pla2g4e Pld2
Pmvk Pnoc Ppa2 Ppan Ppp1r18 Ppp1r26 Ppp2r3a Ppp6r2 Prcc Prep Prkcsh Prpf6 Prss57 Psmb11 Psmd14 Psmg1 Lars1 Rab3a Rabac1 Rarg Rbm17 Rdh10 Rela Rhpn2 Rnf141
Rpl17 Rpl31 Rpl7 Rps25 Rtn4 Samsn1 Sash3 Scarb2 Scyl1 Sdha Serinc5 SERPINB4 Setdb1 Sh2b1 Shc2 Skp1 Slain1 Slc25a10 Slc25a23 Slc27a1 Slc29a3 Slc30a2 Slc30a9 Slc46a3 Slc71a2
Slc9a7 Smap2 Smg7 Smu1 Snap25 Snrpd2 Snx3 Sorbs2 Sorl1 Sos1 Spire1 Add1 Srfbp1 Ssrp1 Stmn2 Stx1b Sympk Syngr2 Synj1 Tbkbp1 Tfap2c Thrap3 Tifab Tmcc1 Tmem108
Tmem165 Tmem200a Tmem202 Tmem234 Tmem242 Trappc2 Trem2 Trmt2a Tspyl4 Ubl4b Ubqln1 Unc93a Usf1 Usf2 Vgf Vldlr Vps26b Vps37b Vps53 Wtip Zfp12 Zfp593 Zfp830 ZNF780A Znrf1
